# inorganic phosphate transmembrane transporter activity (GO:0005315)

Organism: Homo sapiens
Source: miEAA, GO Annotations indirect mature

microRNAs (52):
hsa-let-7a-5p, hsa-miR-548ah-5p, hsa-miR-20b-5p, hsa-miR-98-5p, hsa-miR-4533, hsa-miR-3202, hsa-miR-324-5p, hsa-let-7e-5p, hsa-miR-506-5p, hsa-miR-17-5p, hsa-miR-519c-3p, hsa-miR-379-5p, hsa-miR-935, hsa-miR-7852-3p, hsa-miR-106b-5p, hsa-miR-6831-5p, hsa-miR-1264, hsa-miR-106a-5p, hsa-miR-335-5p, hsa-miR-519b-3p, hsa-let-7b-5p, hsa-miR-148a-3p, hsa-let-7f-5p, hsa-miR-1260b, hsa-miR-3924,
hsa-miR-4325, hsa-miR-218-5p, hsa-miR-196a-5p, hsa-miR-4500, hsa-miR-877-3p, hsa-miR-93-5p, hsa-miR-425-5p, hsa-miR-526b-3p, hsa-miR-3646, hsa-miR-3609, hsa-let-7g-5p, hsa-miR-3668, hsa-miR-4802-3p, hsa-miR-877-5p, hsa-miR-4458, hsa-miR-3927-3p, hsa-miR-3529-5p, hsa-miR-20a-5p, hsa-miR-519a-3p, hsa-let-7i-5p, hsa-let-7d-5p, hsa-miR-744-5p, hsa-miR-519d-3p, hsa-miR-92a-3p, hsa-miR-4796-3p,
hsa-let-7c-5p, hsa-miR-892c-5p
